Organism: Homo sapiens
Source: PTMsigDB
Category: kinase substrate sites curated by PhosphoSitePlus

Substrates and sites (7):
- AR (androgen receptor): S579
- CTBP1 (C-terminal binding protein 1): S100; S158
- CTBP2 (C-terminal binding protein 2): S164
- ITGB1BP1 (integrin subunit beta 1 binding protein 1): S10
- LIMK1 (LIM domain kinase 1): T508
- MDM2 (MDM2 proto-oncogene): S186; T158
- PACSIN1 (protein kinase C and casein kinase substrate in neurons 1): S346

Kinase: PAK6 (p21 (RAC1) activated kinase 6)
